Gene list: ATF3 27146783 Chip-Seq COLON Human
Species: Homo sapiens
Database: Enrichr library ChEA 2022
Study: PMID:27146783
Set type: target genes near binding peaks of a transcription factor in ChIP experiments
Resource: https://maayanlab.cloud/chea3/

Genes (1628):
CYP46A1, KDM6B, GSTO2, IL17RC, TRIM22, MGST1, NDUFB7, CALM1, OGT, JARID2, FOXL1, CASQ1, PARP12, ZBTB2, ZNF581, CCDC86, YIF1B, PIK3R3, NEK1, LOXL4, RTN4, MICALL1, TMTC4, IER2, SQSTM1,
ARMC5, STEAP3, TRAF4, TINAGL1, CTDSP2, KAT2A, DARS2, CLDN7, SNX9, UBQLN1, HEPHL1, CAMLG, EGLN1, OBP2A, SNUPN, LTBP4, TNFRSF6B, SLC23A1, HIF1AN, FBXO27, HACE1, KCNK13, TOR2A, SLC38A1, S100PBP,
HOXA6, PTPN14, DSTN, IL15RA, MAPK11, WDR75, BCL10, KCNK15, AGA, SKA1, ANXA1, PPIA, SCAF1, STIM2, PABPC1L, ATP2C2, UBE2D4, AVPI1, NTSR1, CGN, SPAG9, NUDT13, IRX5, KHDRBS3, BTN2A2,
ZNF624, TRIM17, PRSS27, ANXA3, LGALS3, BAZ2A, ANXA9, GPX4, RUNDC1, RPS29, AKAP8, AAK1, ABL1, PLIN3, CAMSAP1, TRIB1, RHBG, GLI1, SMAD7, DOCK1, MT1B, PHGDH, ICOSLG, OGDH, YWHAZ,
ARHGEF1, PSME3, STAT3, CCDC18, PYCR1, LIPT2, GDF15, EIF6, TUBA1C, NMU, E2F2, ANKRD31, ZNF687, TLN2, CDC27, COQ2, GLOD4, ABCA7, ANKK1, ELL, XPOT, UBXN8, ANKRD11, MTA2, NSUN5,
HHLA2, IRGM, KPNB1, RNF145, NAALADL2, PRR14, GPAM, DCTPP1, KRT6A, CTCF, ACTR1B, CNOT1, SLC10A7, RBBP5, TTLL1, SPTBN2, VNN1, FICD, GTF2H2, PFDN2, DOCK5, NXN, ACOX1, LASP1, TBC1D9,
NDRG1, ZFAND3, ARHGDIA, COX6B1, CBX8, LTBP3, MKS1, ASGR1, CNOT12, CLSTN1, ZNF821, RTN4RL1, TRIM25, EIF2AK3, SEL1L3, SNRPF, PI4KB, ETS1, KIF11, PPP1R9B, RABEP1, RNF144A, HIVEP2, FEM1C, VAMP5,
SPG7, USP42, S100A16, VPS35, ZBED3, SLC44A3, VIM, MSL2, PWP1, ANGPTL4, CTU1, RRP1, SP140, CCDC85C, PDZD8, IL17D, AMHR2, TMEM43, KLHL15, PCBP1, HAT1, ABCB10, KLF6, LPL, DGCR2,
HTR7, CDSN, SHC3, NADSYN1, PRNP, PELP1, ZNF706, IRAK1BP1, LENG9, MASTL, RAD21, CREM, HOXB9, AP3D1, FOXK2, KLC1, P2RY13, IGF2BP2, FBXO43, ALKBH5, PRDX3, ITGB2, POC1A, NAPA, RSPH3,
GORASP2, GGA1, SAMM50, HINT3, LCN12, ID3, TSFM, ADAM9, CEBPB, GPAA1, TNFAIP1, FPGS, EMP3, RRM1, TUBB3, APOBEC3B, RNF13, SREBF1, KDM4A, ARRDC1, ZBTB10, ZNF236, FUZ, LAMB3, ESYT1,
ZNF778, OSGEP, TBC1D2, OR5K2, STX1A, LYSMD2, MRPS14, LSM12, RRM2, MYH9, RXFP4, RNF38, SHMT2, BAG5, UBE2G1, CNFN, ENOSF1, OR3A1, ANKMY2, SH2B3, MEN1, SH3RF2, GCLC, VKORC1, SLC30A3,
CTDSPL, PHF19, PLEK2, NPTX2, BNIP3L, NPC1L1, ARID1A, ROBO4, AMOTL2, LDLRAD1, CNOT7, CLN8, LIMK1, TM9SF2, RNF34, FAM169A, PPP1R10, CKS1B, TSPAN1, HBP1, BTG2, PPAN, DEFB134, NBN, OSBPL8,
ZNF620, PJA2, TRIM8, CCDC28A, OSBP2, HKDC1, NAA50, ACAP3, MYCBP2, ANXA8L1, GABARAPL1, TTL, ADAR, STRA6, PTGR1, SLC25A10, IGFBP6, C2, FTL, PHF20, CTSS, CHMP1B, DOC2B, CHD1, ICA1L,
EPB41, BMP8A, ESRP1, POLR3E, HK1, SLC25A39, ARHGAP25, TBC1D22A, SIDT2, PLEC, KLRC2, FAM91A1, NICN1, PTPN12, EBI3, OBSCN, DHX40, ESRP2, THG1L, HMOX2, KHDC1L, BLVRB, GTPBP2, EPOR, DSE,
ALLC, EIF4EBP1, COLEC12, TAX1BP3, ZNF25, DNAJB5, SNX8, NKAIN1, FNBP4, ITGBL1, LOX, NINJ1, SCT, CNTROB, CDC42EP2, ZMYM5, AKT1S1, ABHD15, MAGOHB, DUSP1, SERF2, HNRNPCL1, POFUT4, IP6K1, DCDC2,
SCRN1, JAG1, ZNF133, EHBP1, DENND1B, LPAR2, ARHGEF2, APOLD1, HSBP1, FGF2, RCC2, USP45, AGAP1, PTGES, CCNT1, DNAJA3, SH3BGRL3, ALDOA, SH3GL1, PADI3, APRT, SLC39A13, RPS6KB2, PSIP1, LMNA,
GSK3B, TLR6, AP1S3, LRIG1, MALL, MEF2B, SLBP, AP2A2, CTHRC1, RGMB, HEPN1, GNG8, CRTAP, MLF2, SH2D3A, HIVEP1, LDLR, DDIT3, BRD10, RANGAP1, SP1, TMEM125, HOXA7, ACOX3, DAPP1,
TMBIM6, GLTPD2, RAB40B, ABCC2, NUP153, SART3, FAM180A, KPNA7, ZRANB1, CSNK1E, ODC1, RPL32, RIN3, SLC6A9, MEIS2, TMEM107, TMC5, NOL11, PRCC, GTF2IRD2, BICD1, GJB4, AP2B1, RPS6KL1, HDGF,
PLEKHM1, CYCS, TAOK1, TRIM2, MYO10, SPC24, LHX2, ZNF697, DENND3, AMIGO2, AKT1, NPLOC4, CSE1L, RNF187, CEMP1, YAP1, GGPS1, CASZ1, YTHDF3, SPATC1, HES1, FANCD2, CIRBP, VEZF1, SPATA2,
TSPAN16, HDDC3, DHRS3, GEMIN8, EML3, EDF1, MPST, LIPG, BHLHE41, LEPROTL1, MIB2, C1QTNF8, ENAH, LPIN2, CEP192, NOTCH2, CDHR5, OPALIN, CENPH, LZTS2, SNX16, RBM18, SERPINB3, CHMP4C, TNC,
OTUD1, CCNG2, TAGLN2, ZNF654, MSX1, SAV1, ADAM17, STC2, HTR3A, CDH17, TRIM55, ENSA, CXCL12, SPATA2L, ATXN2L, S100A10, TNRC6B, PRDX6, LIN54, PSTK, MIF4GD, HOXA3, SLFN5, FOXO3, RPIA,
SNAPC2, OSGEPL1, OR2A14, DIRAS1, CTU2, CORO6, DUSP4, KHSRP, PAQR4, CAPN2, PHF8, UBE2I, CYFIP1, COL12A1, SLC4A9, CXXC1, GEM, COTL1, MORN3, NSUN4, LPCAT4, FOXI2, ABCB6, LRRC37A3, TWF2,
LONRF1, SLC25A16, CDS1, TLE3, ATF3, RBBP8, SLC2A11, HRK, ZC3H12A, DDIT4, SLC16A1, RDH12, ERLIN1, CBLL1, ABCC4, SERPINA3, FOS, ZNF367, PLAA, GPR108, SLC33A2, TCERG1, TSC22D1, PRKAA2, JAK2,
TNFRSF12A, TPD52L2, PC, FLII, MAP3K7, TAS2R14, PHOSPHO1, PPM1B, AXIN2, FBXO7, MXRA7, CLIC4, CDK5RAP3, PSMB4, RBM17, SLC25A3, COCH, RAB4B, TMEM114, ZCCHC8, YDJC, NANOS3, MT1X, CPSF4, MYH14,
SERPINB4, HOMER1, LONP1, MYBPH, FOSB, ZFYVE9, PIK3R5, EIF4H, GSG1, SLC1A4, NGRN, ROCK2, GCH1, RAN, ELK3, TMEM40, CNP, PLRG1, ZNF276, SECISBP2, SKI, PLTP, CHPF, ARHGAP26, BTAF1,
PNLIPRP2, INSIG1, MAFK, ERP29, PTPN13, TNFRSF18, NOS3, CCNT2, DNM1L, ASB2, IL6ST, SLC35F5, CHST15, DNER, HNRNPL, PXK, TM4SF19, COG7, IFRD1, TBC1D3F, EEF1E1, PCGF6, C1QTNF6, PDE5A, PEX10,
PER1, ZBTB43, WHAMM, CIC, ASF1A, LPIN1, NR2F2, INO80, TCN2, DYNC1H1, TMEM134, BCLAF1, ST3GAL4, S100A6, CARD9, SLC16A3, TRIB3, KIAA0513, ISCU, CDC42BPG, MAP2K7, SYTL1, PLAU, USP33, SMAD1,
STK40, S100A14, HNRNPH1, SPATS2, MIB1, FRAS1, VSIG10, CAPN10, FAM43A, OR13J1, YTHDF1, DUSP2, PTK2, RBM42, SLC11A2, HMGCS1, LY6D, APOC1, GTF2IRD1, NR1D1, FBXO11, CRIP3, SYT12, SOCS2, HSPG2,
NDUFS8, PRR13, CEBPG, ELK4, ESPL1, B3GNT3, EEF1A1, NPBWR1, BCO2, KRT5, PAPLN, ZNF516, PTPRH, PCCB, CKAP4, ANKRD2, TMEM91, ETFA, YWHAG, PACSIN3, LIAS, TRNP1, PPP1R2, CABLES2, CSF3,
MED17, RFPL2, FASN, ATP9B, KRT32, CUEDC2, RRP12, FOXA1, PITPNC1, OSGIN2, MMAB, TSPO, CAV1, SNTA1, FAT1, ATXN7L3, LSM7, DEFB1, ST6GALNAC4, RFXAP, SMC3, INHBE, PRKACB, PRC1, HECA,
LDHC, PDLIM7, CYP2R1, ERN1, CD34, FUT3, RHCG, BFSP1, PURB, SLC25A25, UBE2K, CASP9, DUSP23, SYNPO, DDX3X, ZNF114, KCNK1, ANLN, OSBP, SMARCAD1, TCF3, NME1-NME2, FHL2, DGKZ, RILP,
UBE2V1, ARID5B, EIF2S2, KIFC3, CSTA, PKD1, PDLIM2, ACTR3B, PPP2CA, HBEGF, CRB2, EPHB3, RFFL, DENND4A, DTX4, MNT, PYROXD1, CACNA1S, TMEM39A, AHNAK2, RPS6KA5, CHI3L2, AMPD3, SPTAN1, SEMA3C,
NFATC4, PHLPP1, DHRS12, SULT2B1, SLC9A1, SPATA4, HNRNPA0, TLR7, UQCR11, AP2M1, CETP, FAM177A1, SEC24D, DAPK3, KRT80, NPAS4, ZSWIM4, BET1L, ATN1, EFNA1, FAM156A, OLFM2, RNPS1, SND1, NFIL3,
PRSS8, HSPA9, VIL1, ERRFI1, PSCA, HNF4A, DNAJC7, FAM20C, SLC27A5, HEBP1, GATA2, CEP57, RPS13, GRIA4, NBPF15, UPF3A, SLC25A19, CHURC1, HACL2, GPC1, PRKRIP1, MBD2, KLC2, FXYD1, FAM53C,
BUD31, GABARAP, GPR3, TOR1AIP2, B3GNT9, BAP1, BAZ1A, PLEKHA6, ING3, GDA, KLRC4, SFN, IWS1, CAND1, LLGL2, IL10RB, SNTB1, RPL13, CALHM3, ANXA11, NOXA1, MGAT4B, AIFM2, CDC14A, ADSL,
PDCD1LG2, KIAA0232, PMF1, KCTD20, BCAS1, NRBP1, AGPAT5, RTBDN, FIBCD1, ULBP1, ING4, CCDC9, AFG3L2, BACH1, B3GAT2, TP53, NFKBID, EEA1, SPSB2, NFKBIA, CRYBA2, SPAG7, CBX5, SESN1, PFN1,
COL16A1, KAZALD1, PHYH, MSI2, PLEKHH3, KLF10, TBL3, MT2A, ADIPOR1, LAMC2, VEGFA, RGPD6, SLC9D1, PRSS23, HTATSF1, JMJD1C, KIF27, CBY3, DRC8, NME2, SFT2D3, BLOC1S2, HNRNPU, LMBR1, NUP85,
EPS15, SHE, SLC25A28, ID1, ABHD11, KLK4, SLC7A2, IQGAP3, ACE, MAGI3, NOG, CTNNAL1, SNCG, SAT1, IL6R, LDHA, POM121, ALCAM, MTHFSD, CD14, FBXL3, MTHFD2, PLA2G2E, MTIF3, CNDP2,
ME1, CPA4, SYS1, EEF2, GAN, SH3RF1, OXSM, FOSL2, TOMM6, PABPC1, RHOQ, CRLF3, ABCF2, CACNG3, HERPUD1, TIMM44, FUT1, DIABLO, SLC16A5, PLEKHG2, ITGB8, BCL2L11, CLIP4, COMMD9, BEND6,
JPH1, NDUFA10, FBXO32, HSPBP1, SUPV3L1, UBXN6, SPRY1, SSNA1, MEF2D, UPP1, TMPRSS9, SLC1A3, RPAP1, USP18, UBR4, ARGLU1, CDK8, NOL12, EML1, DUSP3, CHRAC1, B3GALNT2, SEMA3A, PARD6B, B4GALT7,
MSH3, SSU72, TTC9B, ZNF274, SOCS6, MPV17, USP3, SMURF2, PTGER1, ZNF460, COX7A2, HMGB2, PLK3, DNAJB11, GHITM, ZBTB4, RNF112, ZNF652, PABPN1, SIAH1, SGPL1, GPRC5C, SNX15, TOB2, ZNF517,
MRPL4, ZNF48, SAP18, ASNS, PPP2R5A, EIF2S3, IDH1, BTG3, HSP90AB1, RAB11B, FKBP5, POLD4, MDFI, SLC12A9, GPR62, SPATA24, LRP11, RPL29, CLPTM1L, ATG7, DDX60L, POP4, BACH2, MAP3K4, DCAF17,
MRPL55, HSPA5, TXNDC12, LZTS1, CAMK2G, LRRC14, RAB3IP, GABARAPL2, SLC7A11, TFAP2E, TNIK, ANKRD42, TMEM205, CHCHD5, COPS8, OTUB2, SECTM1, SLC22A15, PDK1, HAUS5, SYF2, ASB5, ANXA13, MAP3K3, FAM151B,
ZCCHC2, UBC, RDH11, TUBA1B, EXT1, SLC35D2, METRNL, SERINC5, UBE2C, MYH10, ATG2A, ADAP1, NPC1, DCTN2, NSMCE1, CD151, HMX3, BBC3, CAPN9, PLEKHA8, RPL3, STON2, P4HA2, MST1R, RARA,
PHLDA2, ZMYM2, KCNJ5, RHBDF2, CUEDC1, RBM15, PPP1R13L, SCRT1, CDKN2B, GADD45G, ZNF672, GLS2, BCL9L, PTPN11, KRT16, PIK3IP1, CDC6, RAPGEFL1, OGFRL1, HDAC6, ORMDL3, TSSC4, MCC, TMEM102, CTH,
TOM1L1, CBR3, SIAH2, SSBP3, UGGT2, ENC1, CYB5D2, MBOAT4, UBE2R2, GET4, PCBD2, PHIP, TIPRL, MT1E, LCN15, CUL2, ETFDH, ZNF554, LMAN1, RHEBL1, RPL26, ISG20, SULT6B1, FLNC, GOT1,
CLU, ITM2C, GRPEL2, TIMM22, SLC17A7, FAT4, CHCHD3, TOMM34, REXO4, P2RX3, PLA2G4E, NOC4L, CD81, AIG1, CNN1, RNF43, ZNF839, ST14, GALE, CHD1L, RNF141, RNF11, ZNF337, SLC7A6, KRT18,
MALT1, XBP1, GLS, ITGA5, PEMT, EPM2AIP1, EPAS1, LHB, STAT4, GPR137C, GJB3, PEAR1, RPL19, GAPDH, CDC42, CDT1, GTF2IRD2B, ZMYND8, CAMTA1, HES4, LRRFIP1, KCNC4, SP100, LATS2, EED,
MFN2, CDK4, FAM86B1, MAPKAPK5, INPP5A, S100A2, ADAMTSL4, ZHX2, STX12, CNN3, MTMR11, ARC, OTUD4, XRN2, PNPLA4, CDC42EP1, KLRC3, NLRX1, SAMD4B, CDK15, PIP5K1A, FOXC2, SSH1, GAS2L3, KRT2,
TNNI3, PTPN23, EIF1, NRN1, GRB7, FAM8A1, ABTB1, GRHL3, ZFPM1, DOCK3, PCBP2, AP2A1, SCO2, CLPTM1, IL11RA, RLF, CD160, PTCH1, VASP, E2F3, CORO1C, PLK2, RBP1, JOSD1, HAX1,
TNFAIP3, THOC6, GTF3A, AGTPBP1, MAP7, DUSP28, TGIF1, MTHFD1L, WNT9A, LANCL2, ADM2, CALCOCO2, MPRIP, MICALL2, BCAP29, ABT1, TSPAN5, SLC16A6, CCDC88B, RXRA, CEACAM1, RPL39L, CHMP4A, SACK1H, SPINT1,
MAFG, COX18, SEMA3B, FDXR, KLHL2, TIRAP, TMEM61, MAGI1, PTDSS2, FBXL15, ERLIN2, THAP9, CCDC6, EPHA2, ZNF750, IGF2R, FABP5, KITLG, THAP4, RPF2, SLK, MCM6, CD276, ZNF518A, MYNN,
TSN, NOXO1, CLK3, RNASEK, IGFBP3, NOTUM, SENP5, OTUD7B, DLD, EIF4E, PSME4, NEDD4L, SUCLG1, RAD23B, UNC13A, RBM20, GZF1, KRTAP2-4, TFAP4, CHCHD2, SLC39A14, SYNPO2, PERP, ZNF335, ARG2,
FBXO34, ANK2, TIMP4, PHPT1, TRIM65, SLC7A5, HNRNPA3, ZNF165, PMAIP1, AWAT1, LLPH, VAV2, PPP2R5B, RNPEPL1, CLINT1, IRX4, HSPB1, RBL2, ALDH1L2, PPP1R15B, DNAJC5B, PPIC, CMBL, SLC25A15, CLEC11A,
PNPLA8, SNED1, HTR1D, ANKRD17, ZNF384, RGS2, BCL9, GTF2A1, ZCCHC14, SREBF2, NEURL3, TARBP1, CGB5, MED12L, MAVS, MAP2K3, ADO, SF3B2, TATDN1, GPT2, NCOA5, CELSR3, ZNF430, GTF3C2, HMBS,
RAB17, TEAD1, PPM1A, NFX1, HSD17B7, PPP3CA, SDR16C5, TRIM48, ATXN1, TUBB6, CWC25, FXYD2, EFTUD2, ALKBH7, CTTNBP2NL, JUND, PPIL4, COQ5, CA5A, CENPB, BCL7C, USP9X, CMIP, TRMT61B, PDK2,
COXFA4, MAF1, RAMP1, ZNF446, RPS16, PAK1, IRF2BP2, CLDN4, TEX264, SNRPC, KLF11, MRPL2, MCAM, CTDP1, USP25, CYP26B1, PLOD2, PPP1R3F, JMJD6, ACTG1, CEP70, SPATS2L, CCDC63, DUSP14, GPATCH1,
THBS1, PUSL1, COQ7, VILL, ID2, HELZ, MIOS, LGALS3BP, KLF4, NFE2L2, AGTRAP, LUC7L3, ZNF219, RNF139, SIRT5, STX3, KLK10, PLEKHG4B, NDRG4, U2AF2, OCIAD2, GAS6, SLC1A5, CDA, CPNE1,
DIRAS3, IRF4, MYO1B, IMMT, NAGK, ZNF251, TMEM92, RCN1, STAT6, GLRX3, D2HGDH, TRAK2, CANT1, KANK4, SLC25A24, PI4K2A, CALB2, IQCF1, ALOXE3, CLDN16, MORN4, ISL2, CAMKK1, PCK2, ZFP36,
LOC728743, VGF, TBC1D25, IL31RA, RHOD, FOSL1, ZNF575, RNF44, TRIM47, FAM76B, SPHK1, ECH1, AURKB, ARPC5L, ARRB2, ERBB3, ZNHIT2, MAOB, UBASH3A, GIMAP5, UNK, DNAJB1, UCHL3, SP3, SH3BP2,
GADD45A, FAM131C, NHS, RAB5B, IGFN1, TRIM46, LIMS1, CDC25B, ADM, CHAC1, TXNRD2, SAP30, CD59, RPL21, LEKR1, AEN, BCAR1, MCTS1, MFGE8, MED15, MKLN1, LYPD6B, GRIN2B, CSRNP1, GALNT11,
DLAT, PLEKHA7, EPN3, IL1RAPL1, ASAH1, ECSIT, MYBPC3, SRA1, SETD7, WDR74, ANGPT2, RAB11FIP1, RASSF3, PLEKHG5, NARF, CYP4F11, ATP1A1, SLC19A1, HDAC7, RFESD, ITGA2, PSMB10, GLUD1, MAL2, STRBP,
TRIAP1, RAB24, PPARGC1B, CHEK1, FLNB, MYL2, SLC35E1, EGR1, STAU2, CHRNA9, MIA2, KRT7, CDKN1A, ABHD4, MXI1, CYP17A1, CAMK2D, DAGLB, CFL1, PDS5A, DCBLD2, MARK1, SPRR1B, STRN, MYO18A,
DCK, PNPLA3, COL1A1, MAMSTR, CDV3, BDP1, PPP2R2A, PDGFB, TPD52L1, REEP4, SLC38A2, HSD17B1, CST6, CRLS1, GNAS, ZNF860, NR1D2, YRDC, SNRPD3, MAP3K10, NQO2, ABL2, UXS1, IL23R, NPTN,
DHX32, NOLC1, CCT8, SMPDL3B, SNAI2, BCL2L2, S1PR4, CBX4, SLC25A17, FKBP2, ATF6, ADRM1, SLC7A1, PRTN3, DNMT3B, OAZ1, CMTM2, YPEL5, ARIH1, TBL1X, RND2, CD2BP2, DOCK7, SIN3A, MLPH,
ABR, TFPT, PPP1CC
